Disease: congenital muscular dystrophy with cataracts and intellectual disability
Species: Homo sapiens
Database: Rat Genome Database disease ontology annotations
Description: A congenital muscular dystrophy characterized by onset of progressive muscle weakness in early childhood with autosomal recessive inheritance that has material basis in homozygous or compound heterozygous mutation in the INPP5K gene (607875) on chromosome 17p13.
Identifier: DOID:0080197
Synonyms: congenital muscular dystrophy with cataracts and impaired intellectual development; MDCCAID
Parent terms: is a congenital muscular dystrophy; is a autosomal recessive disease; is a intellectual disability; is a limb-girdle muscular dystrophy; is a cataract
Evidence codes: IAGP association of genotype and phenotype

Genes annotated directly (1):
- INPP5K (inositol polyphosphate-5-phosphatase K): IAGP from ClinVar; IAGP from OMIM; IAGP from ClinVar PMID:25741868; 1 more
